Relations of Homo sapiens TCEAL1 in MSigDB transcription factor motif sets, through Pathway Commons

TCEAL1 has its expression controlled by ARNT; ATP12A; CEBPA; E4F1; MYC; POU2F1; RFX1; SP1; SREBF1; STAT1.